cell wall chitin biosynthetic process (GO:0006038)
Saccharomyces cerevisiae, YeastEnrichr library GO Biological Process 2018

Set type: genes annotated to a Gene Ontology biological process

Genes (15):
- BCH1 (exomer complex subunit)
- BCH2 (Bch2p)
- BMH1 (14-3-3 family protein BMH1)
- BMH2 (14-3-3 family protein BMH2)
- BUD7 (exomer complex subunit)
- CHS3 (chitin synthase CHS3)
- CHS6 (Chs6p)
- CHS7 (Chs7p)
- CRZ1 (DNA-binding transcription factor CRZ1)
- GFA1 (glutamine--fructose-6-phosphate transaminase (isomerizing) GFA1)
- PCM1 (phosphoacetylglucosamine mutase PCM1)
- SKT5 (Skt5p)
- YEA4 (Yea4p)
- YMR084W (putative glutamine--fructose-6-phosphate transaminase)
- YMR085W (uncharacterized protein)
